# Loss of facial adipose tissue

Organism: Homo sapiens
Source: Human Phenotype Ontology gene annotations

Loss of normal subcutaneous fat tissue in the face.

Genes with this phenotype in their diseases (8):
- CIDEC (cell death inducing DFFA like effector c): CIDEC-related familial partial lipodystrophy (ORPHA:435651)
- POLR3A (RNA polymerase III subunit A): Wiedemann-Rautenstrauch syndrome (ORPHA:3455, very frequent)
- ERCC8 (ERCC excision repair 8, CSA ubiquitin ligase complex subunit): Cockayne syndrome type 1 (OMIM:216400)
- KCNJ6 (potassium inwardly rectifying channel subfamily J member 6): Keppen-Lubinsky syndrome (ORPHA:435628, frequent)
- PSMB8 (proteasome 20S subunit beta 8): proteasome-associated autoinflammatory syndrome 1 (OMIM:256040)
- ZMPSTE24 (zinc metallopeptidase STE24): mandibuloacral dysplasia with type B lipodystrophy (OMIM:608612, 1/1)
- ERCC6 (ERCC excision repair 6, chromatin remodeling factor): Cockayne syndrome type 2 (OMIM:133540)
- PPARG (peroxisome proliferator activated receptor gamma): PPARG-related familial partial lipodystrophy (ORPHA:79083, occasional)

Further genes annotated to more specific terms (1):
- LMNB2 (lamin B2)

Identifier: HP:0000292
Synonyms: Decreased amount of facial adipose tissue; Decreased amount of facial fat; Decreased volume of facial adipose tissue; Loss of facial fat; Loss of facial subcutaneous adipose tissue; Loss of subcutaneous adipose tissue from face
Parent terms: is a Abnormality of facial adipose tissue; is a Adipose tissue loss
Child terms with annotated genes: Progressive loss of facial adipose tissue (1)
